# Sympathetic_nervous_system

Organism: Homo sapiens
Source: Enrichr library Jensen TISSUES
Set type: genes or proteins expressed in a tissue or cell type
Resource: http://tissues.jensenlab.org/

Genes (14):
ACE ADRA1B ADRB2 ADRB3 AGTR1 FOXK2 LEP MYCN NGF PNMT REN RNLS SLC6A2 UCP1
